HMDB Metabolites of Enzymes
Organism: Homo sapiens
Source: Harmonizome
Biomolecular interactions between metabolites and proteins, such as processing enzymes, curated from literature

## (6Z,9Z,12Z,15Z,18Z,21Z)-3-Hydroxytetracosahexa-6,9,12,15,18,21-enoyl-CoA
Genes: HADHA

## Sertaconazole
Genes: CYP51A1

## Ganglioside GA1 (d18:1/12:0)
Genes: GLB1, LCT, ST3GAL5

## NTP
Genes: AK3, DCK, NTPCR

## (R)-mevalonate
A mevalonate that has formula C6H11O4. (Chemical Entities of Biological Interest Ontology, CHEBI_36464)
Genes: HMGCR, MVK

## Lactosylcermide (d18:1/20:0)
Genes: B4GALT6

## Carbenicillin
Genes: PLA2G4A, SLC22A6

## Cyclacillin
Genes: SLC15A1, SLC15A2, SLC22A5

## LysoPE(14:1(9Z)/0:0)
Genes: ENPP2

## Lathosterol
Genes: DHCR24, EBP, HSD17B7, MSMO1, NSDHL, SC5D

## CDP-DG(18:0/16:0)
Genes: CDIPT, CDS1, CDS2, PGS1

## Procaterol
Genes: ADRB2

## Methyprylon
Genes: CYP2D6, GABRA1

## 5-Hydroxylysine
The lysine derivative that is 2,6-diamino-5-hydroxyhexanoic acid, a chiral alpha-amino acid. (Chemical Entities of Biological Interest Ontology, CHEBI_60175)
Genes: HYKK, PLOD1, PLOD2, PLOD3

## Triphosphate
Genes: ITPA, MMAB, PTS

## B-Carotene
Genes: BCO1, BCO2

## LysoPE(0:0/16:0)
Genes: ENPP2

## Alfentanil
A member of the class of piperidines that is piperidine having a 2-(4-ethyl-5-oxo-4,5-dihydro-1H-tetrazol-1-yl)ethyl group at the 1-position as well as N-phenylpropanamido- and methoxymethyl groups at the 4-position. (Chemical Entities of Biological Interest Ontology, CHEBI_2569)
Genes: ABCB1, CYP3A4, CYP3A5, CYP3A7, OPRM1

## Metoprolol
A propanolamine that is 1-(propan-2-ylamino)propan-2-ol substituted by a 4-(2-methoxyethyl)phenoxy group at position 1. (Chemical Entities of Biological Interest Ontology, CHEBI_6904)
Genes: ADRB1, CYP2D6

## Imidazole-4-acetaldehyde
An imidazolylacetaldehyde that has formula C5H6N2O. (Chemical Entities of Biological Interest Ontology, CHEBI_27398)
Genes: ALDH1A3, ALDH1B1, ALDH2, ALDH3A2, ALDH7A1, ALDH9A1

## Propylhexedrine
Genes: SLC18A2, SLC22A3, TAAR1

## Gadopentetate dimeglumine
Genes: PGD

## CL(22:6(4Z,7Z,10Z,13Z,16Z,19Z)/20:3(8Z,11Z,14Z)/18:2(9Z,12Z)/18:1(9Z))
Genes: APOH, CRLS1, LCLAT1

## S-(2-Methylbutanoyl)-dihydrolipoamide
Genes: BCKDHA, BCKDHB, DBT

## Loracarbef
Genes: SLC15A1, SLC15A2

## LysoPE(20:5(5Z,8Z,11Z,14Z,17Z)/0:0)
Genes: ENPP2

## Ethacrynic acid
Genes: ATP1A1, GSTA2, SLC12A1, SLC22A6

## Isosorbide Mononitrate
A glucitol derivative that has formula C6H9NO6. (Chemical Entities of Biological Interest Ontology, CHEBI_6062)
Genes: CYP3A4, GUCY1A2

## Mitotane
Genes: CYP11B1, FDX1

## Labetalol
A secondary amino compound formally derived from ammonia by replacing two of the hydrogens by 2-(3-carbamoyl-4-hydroxyphenyl)-2-hydroxyethyl and 4-phenylbutan-2-yl groups. It is an adrenergic antagonist used to treat high blood pressure. (Chemical Entities of Biological Interest Ontology, CHEBI_6343)
Genes: ADRA1A, ADRA1B, ADRB1, ADRB2, CYP2D6

